# neurofilament

Organism: Canis lupus familiaris
Source: Gene Ontology annotations
Aspect: cellular component
Evidence codes: IBA biological aspect of ancestor; IEA electronic annotation

A type of intermediate filament found in the core of neuronal axons. Neurofilaments are heteropolymers composed of three type IV polypeptides: NF-L, NF-M, and NF-H (for low, middle, and high molecular weight). Neurofilaments are responsible for the radial growth of an axon and determine axonal diameter.

Genes annotated directly (4):
- INA (internexin neuronal intermediate filament protein alpha): located in, IEA
- LDLRAP1 (low density lipoprotein receptor adaptor protein 1): located in, IEA
- NEFH (neurofilament heavy chain): is active in, IBA | located in, IEA
- NEFL (neurofilament light chain): located in, IEA

Identifier: GO:0005883
Synonyms: type IV intermediate filament
Parent terms: is a intermediate filament; part of cytoplasm
